# NXPH2

Organism: Homo sapiens
Source: miEAA, miRTarBase mature

microRNAs (6):
hsa-miR-1-3p, hsa-miR-16-5p, hsa-miR-4790-3p, hsa-miR-6507-5p, hsa-miR-664b-5p, hsa-miR-6768-5p
